microRNA set: AUGGGAG
Species: Homo sapiens
Database: miEAA, miRBase Seed family mature

microRNAs (1):
hsa-miR-6871-5p
